microRNA: hsa-miR-99b-3p
Species: Homo sapiens
Database: DIANA-TarBase v9

Targets supported by CLASH (3):
- RPL27A (ribosomal protein L27a)
- FKBP4 (FKBP prolyl isomerase 4)
- SYK (spleen associated tyrosine kinase)

Targets supported by CLASH, PAR-CLIP (1):
ACTG1

Targets supported by HITS-CLIP (604):
VEGFA, USP48, DYSF, EFCAB14, CENPF, ERBIN, GCN1, PCNT, ENPP1, MRPL9, PPP2R5D, NR1D2, FRAS1, TYW1, NTRK2, CAP2, ADD3, GRIA4, TTN, CIAO1, PIK3R1, ZNF562, PLXNA4, PI4KA, ZFAND5,
HEXA, DCPH1, MAN1A1, XRN2, CTSH, MYCN, ARHGEF7, DCAF8, LRP2, FAM89B, NRXN3, SEPTIN4, NCOA5, CXXC1, ZBTB47, IKZF5, ENSG00000290230, BCL9, CHMP7, GTF2I, DLGAP1, HDHD2, FKBP1B, SPTLC3, MCM6,
CTTN, PRKCA, TAF1B, ANKRD26, FES, ENSG00000291302, NCOA3, DDX5, PPWD1, SPATA20, SAMD4B, ADAM10, UBE3B, MMRN2, EVL, EIF2S3, TEAD1, SAP30, SETD3, SLC4A8, VEZT, REV3L, LNPEP, AFF4, EFNA4-EFNA3,
SACK1B, LRRC45, PRDM2, IDI1, TP53BP2, PGK1, PACRG, AKAP9, CNOT10, ZNRD2, SMAD1, FURIN, RETREG1, ACLY, CCNG1, BRWD3, ARL4A, EEIG1, WASHC5, SCD5, CBX5, SLC40A1, OAT, OXR1, TGFBI,
ZFHX3, PGD, GABBR2, SMO, FAM120B, SUGP2, SNX2, POSTN, RANBP2, TMEFF1, RHOB, ANKHD1, CUL2, MRPL15, TRPC4AP, PBRM1, MAGED1, STAT1, UBQLN1, EXT2, DLG2, SMC4, HIPK3, MYO9A, GGCX,
THBS1, TNRC6C, TNS1, AKAP6, APPBP2, AP1G1, TOP2B, DPYSL5, SLC60A1, GRIA1, FAT4, NIPBL, MON2, CCDC30, FGD6, PYCR2, SMARCC1, NUFIP2, EXOC4, RAP1B, DIP2B, FLCN, CYRIA, TNPO1, PTPN21,
LTV1, ZZZ3, PRKAA2, AP5M1, IGF2R, KIAA1549L, EMSY, SYNJ2, TAOK1, TP53BP1, KCNN2, ZFYVE9, SEL1L, SMG1, ASAP1, GTF3A, EEA1, OSBPL11, SEM1, DNAJB1, VPS16, PMPCB, SYNPO2, COP1, RLIM,
SECISBP2, MTCH1, PDIA6, LOC128092249, SYNJ2BP-COX16, AGPAT4, DLG4, AMD1, TAX1BP1, CYB5R4, RNF145, SLC26A2, CTNNA1, SNX25, AGTPBP1, ARK2C, RRAGA, ENSG00000260729, DIAPH2, ZDHHC17, SEMA6A, SLC9A6, UBE2N, FNDC3A, MICALL1,
CLGN, VCAN, KDR, ENSG00000264187, RTN3, ABLIM1, HSF2, MAP1A, ZC3H13, TOMM20, CAD, SEC22A, SOD1, FGF13, MMS19, ATCAY, AP2M1, MITF, FBXO38, NEFM, RHBDF2, LEMD3, NEDD4, U2AF2, PHF14,
UBR3, TRIM23, ICA1, SEPTIN6, ATXN7, RREB1, PIBF1, ATP2B1, GNS, LASP1, CCSER2, HOOK1, KAT6B, WEE1, CABYR, PRKAG2, ENSG00000283782, RORB, CCN2, ALDH7A1, MEPCE, ARHGDIG, MOB3B, VPS35L, GATA6,
ZBTB34, PIP4P2, TBCK, GPAA1, SYNE1, AKIRIN1, POGZ, PCDH1, PTP4A2, GOLGA2, CAMSAP2, FIG4, SMIM12, PCDH19, CDH7, CELF5, BBS2, WDR26, CAMK2N2, INSIG1, HSPD1, TUFM, XPO4, RGPD2, HNRNPA1,
TRIP12, P3H1, PCSK1, HIVEP2, MRPL46, ACSL3, PPM1E, ENSG00000285238, COX16, ARHGAP21, PDIK1L, MAPK8, ENSG00000284989, USP42, USP7, COPB1, LAMB2, MFSD2B, TMEM178B, CEBPB, DENND1A, GEM, SCAMP1, FOXA1, TRIM32,
DCP2, OPA1, USP24, KLF2, SCAMP3, SMAD3, NOP9, PCDHGC5, WAC, TMEM260, MYO6, ADAMTS4, PAPOLA, GZF1, MAPK8IP3, FUCA1, ZNF664, ETNK1, TRAK2, GLG1, ARF4, CACNG7, ADGRG1, TRHDE, PSAT1,
PRPF4, PIP5K1A, ACTR1A, ENSG00000258465, AGAP1, UBP1, NT5E, NECAB1, RXRB, TRIM41, KSR2, DCHS1, RGS3, SESN3, ABCA2, KIF5B, ATG4B, ADGRB1, CLSTN2, SMG7, MAP7D2, TNR, GRM3, MTCL1, MEF2A,
DNM1L, MSANTD3-TMEFF1, NBEA, MFAP3L, SYNE2, ARFGEF3, IFT20, CASP7, USP22, INO80D, TMED10, SETD2, NSD1, ZC3H4, KLHL11, CNOT8, MSL1, SMARCA4, MKRN2, RASAL2, ZFP36L2, RPAP3, MYCBP2, PBX3, LPP,
CCDC93, ATG4C, SMARCA1, MID1IP1, CELF4, FANCM, HUWE1, GNB1, STT3A, PCBP2, FOS, WDR35, NOL6, PYURF, KALRN, LARP1, ENSG00000273025, BHLHE40, MTF2, ITGB5, ITCH, AHCYL1, USP1, KRIT1, ADCY3,
DNAJC6, CLPTM1, STC1, CALM1, CELF1, SYDE2, SERINC3, HERC4, FRMD5, DCTN6, FAM184A, PRPF8, ARRDC3, CNOT1, RFC3, SOX11, ILF3, HIF1A, MEF2D, OSBPL8, NFIX, TTPAL, MYO5A, RRBP1, ANAPC13,
KDM5B, VWA8, NR1H2, KLHL29, RNLS, CNOT6L, ERC2, KHDRBS2, ANKHD1-EIF4EBP3, PARS2, DYNC1H1, ZSWIM8, RTEL1, KIF13A, KAT7, TACC2, NSF, HIPK1, N4BP2L2, EFNA3, BARD1, COL3A1, HMGCLL1, DCLRE1B, ENSG00000285542,
NUMA1, CLPTM1L, RTEL1-TNFRSF6B, BIRC6, DNAJC7, MED14, SLC7A5, DKK3, TRRAP, THRA, GGPS1, CCDC117, PLCD1, UQCRC1, PNMA8A, SRGAP1, FAM199X, ENSG00000289690, GFRA2, CAPRIN1, CHRDL1, SLC1A1, MMP16, HECTD4, SH3GLB2,
KCNMA1, PCNX1, SIRPA, SRPRA, API5, DDX50, SATB2, FGF12, PARP4, PLXNA3, CLVS2, FAM20B, XPNPEP1, CREBRF, LIMCH1, GPX4, NRXN1, SYT17, DOCK4, WDR36, DHX35, RTTN, VPS13D, SLC11A2, ENSG00000173867,
MCM3AP, LTN1, HS3ST1, LARS2, PTK2, HSF4, BEX3, MYL4, LRRTM4, AKIRIN2, PRKCG, MORF4L1, CD248, STUB1, NLK, MDM2, SF3A1, CLSTN3, DERL1, RBBP5, CPD, PURA, EIF4G2, IGF1R, DYRK1A,
STAG1, EPHA5, KBTBD4, LGALSL, NCDN, EPHX1, SEZ6L, FLRT2, TNRC18, CCT2, FNBP1L, CNOT12, HEBP2, SF3A3, TENM1, FNBP1, ZWILCH, ATAD2B, NFIB, YKT6, PMEPA1, CCNA2, SCN8A, BHLHE22, HERPUD2,
AKT1, CBX3, DEPDC1, CUL3, NRGN, H1-5, PDGFC, TTC23, TMEM50B, SHANK3, NECTIN2, LDB1, ALAS1, CNOT11, HACD2, DLX2, HSPA4, KMT2D, ZFC3H1, ENSG00000265690, PDCD11, PWWP2A, KCTD16, ZFR, DBN1,
LSM14B, NEDD1, OGFRL1, MAGI2, EIF2AK4, GRPEL1, PMP2, PIGY, SERF2, PIEZO2, INF2, HOMEZ, EDC4, HNRNPA2B1, NISCH, SLC12A2, ABCC9, CELF6, MDN1, CDKN3, NCOA2, IK, HECW2, EPB41L1, TEX2,
DDR2, ARHGAP42, STK24, CCNI

Targets supported by HITS-CLIP, PAR-CLIP (80):
ATG9A, BCL2L1, BECN1, BRD2, CCDC88A, CCT7, CEP170B, CGGBP1, CHD4, CHERP, CHTF8, CHTOP, CIC, CLTC, COL6A2, COX5A, DDX6, DNAJC18, DNAJC21, FBXO28, FOXK1, FOXK2, GPI, HECTD1, HERC2,
HIPK2, HSP90AA1, HSP90B1, JARID2, KDM4A, KLF9, KPNA6, MAF1, MAP1B, MAP3K7, MAST1, MYH9, NADK2, NCAPD2, NCAPG2, NCOA4, NIN, NLN, OGT, PABPC4, PCM1, PDIA4, PHF20L1, PKN2, PLAGL2,
PLK2, PNPLA2, POLR2E, PPP1CB, PRDX3, PRPF40A, PRRC2A, PRRC2C, RAD50, RAD54L2, RAF1, RPL10A, RPRD2, RPS19, RPS6, SCYL1, SERPINH1, SETD1B, SF3B3, SLAIN2, SLC16A2, SPRED2, SRSF3, SYAP1, THRAP3,
TMEM248, TMEM54, TRIP10, TSC22D2, UCK2

Targets supported by HITS-CLIP, PAR-CLIP, qCLASH (2):
- DNM2 (dynamin 2)
- H1-3 (H1.3 linker histone, cluster member)

Targets supported by HITS-CLIP, qCLASH (6):
ARL8B, GSR, IQGAP1, KDM2A, NF1, XRCC5

Targets supported by Luciferase Reporter Assay (2):
- NANOG (Nanog homeobox)
- SOX2 (SRY-box transcription factor 2)

Targets supported by PAR-CLIP (573):
PLAG1, MYH11, TRAP1, CHD3, ANKRD50, ERH, TUBA1B, AATF, MTHFD2, DDOST, SLC25A42, SIN3B, MED1, PRPF3, PPP4R3A, ARFGEF1, GID8, CAMK1, KIAA1958, GPR161, CTPS1, PRKCE, GAS6, CAVIN1, TIMM44,
CDK4, ABCC1, TRIM28, TGOLN2, PSMB4, KRAS, PRKAR1A, KCNG1, MVD, KMT2B, INSR, NAB2, SNRNP70, SSR3, YWHAG, KLC2, NMRAL1, SCARB1, TOP3A, PPP6R1, UBE2R2, PPTC7, COL18A1, GSPT1, ROCK1,
MTOR, CKAP4, PLD3, ARL8A, TTYH3, ZNF236, ACVR2B, IP6K1, SPRY4, UBE2Z, BYSL, GRWD1, ANKRD40, BEGAIN, RIPOR1, E2F2, ACTL6A, CCDC102A, ZNF318, MTCL2, PDE12, AREL1, NPLOC4, APEX2, SF3B6,
ARHGAP35, CCDC124, RTN4, CABIN1, PPFIA1, THUMPD1, TPCN1, ZFP91, SENP3, NRP1, ABHD12, TM9SF4, RNF44, UQCRC2, CPSF1, TXNDC12, LAMB3, BAZ2A, CLU, AARS1, MACROD2, RUNDC1, ENSG00000249590, KRT18, ANP32B,
HAUS8, ANKRD11, SCAF4, INO80, WDR48, THOP1, EIF4ENIF1, TXNDC5, NOP53, DDIT4, TLE3, SRPK1, SSH1, CDC42BPB, ZNF598, STMN1, CBX4, CREBZF, EHD4, AMPD2, USP8, CAPN2, CDCA2, DPP9, ARCN1,
DAPK2, RPS11, RBM14, RASA3, RFX1, BRD7, NOAZFP, ADNP2, OSGEP, APEX1, FAT1, PRR12, MAX, HMGA1, HIF1AN, MFN2, CACNA1H, EGR1, OTUD5, EMP2, MYC, ARMC5, RPL37A, MYO18A, PKP1,
DESI2, CENPO, TOP2A, BMI1, PLXNA1, ZNF740, RAB11FIP1, HTATSF1, MRPL27, FBXL20, TARS1, ARF1, MGA, LMNA, RNF126, PSMD11, SSRP1, DDX21, SACK1G, SF1, PFKP, SNW1, ZNF8, SLC5A3, EXOSC10,
AJUBA, FOXE3, EFR3A, TBPL1, ZNF777, MTRR, TICAM1, SPIRE2, PURB, MYOF, ELP6, ELFN2, LAMA5, SMC1A, SMG5, RXFP1, UGCG, TXNL1, LOC128125822, SEC23IP, IMMT, CHAF1A, GPSM3, ATP2A2, PITX1,
TSPAN3, SGTA, MAN2B1, CPSF7, ENSG00000285304, RANBP17, SIK1, REEP2, GSTP1, MRPL38, VGLL4, DNAJA2, AP2B1, MUC5B, NARS2, TPP1, NHLRC3, SREK1, ZBTB39, TRAM2, ICE1, SPTBN1, UBFD1, ZRSR2, TRIO,
CYB561D2, TGFBR3, SLC25A38, AKAP1, RABL6, NASP, PPARGC1B, NIBAN2, ELOA, UBXN2B, USP5, ENSG00000250644, SMG8, PTPRF, PLEC, PSMD3, BIVM-ERCC5, HNRNPUL1, PRKDC, PPIF, NFKB1, MAP3K9, RNF169, MBOAT7, SEPTIN8,
DLG5, ATXN7L3, ZNF644, ARID4B, ZNF503, PRKCSH, LRRC42, ANXA11, KHSRP, GTF3C4, TANC2, RC3H1, TP53RK, PMP22, PWP1, PHC2, DNAJC16, BAHD1, ZDHHC20, RUNX3, ZSWIM1, SETD4, MRFAP1, LMNB2, SGSM2,
LDLR, CCT8, MTDH, UBE4A, CNBP, PTBP1, PFKL, HEATR6, CALD1, NUP50, PLCG1, RBPJ, ZSCAN5A, SENP5, PDLIM7, ATP5PD, GSK3B, HDAC1, DMTN, TMEM64, PALLD, WBP2, NHS, DDI2, RBM19,
EIF3A, PELP1, TNRC6A, TOP1, INTS13, AKAP12, GRAMD4, TSEN34, URB2, TCF25, CRTC1, AMFR, CENPL, TCF7L2, UNK, NFYB, ARHGAP23, CHD2, USF2, BRAF, SEC11A, MACF1, ADAM15, SREBF1, C1orf210,
SYT1, ADRM1, ARFGEF2, MOGS, UBE2O, LTBP4, PALM2AKAP2, EEF2, TAF4, SYMPK, SEPTIN11, SUPT5H, C11orf58, DCAF1, ATP1A1, TCF3, DGUOK, RUSC2, ZMIZ1, STIP1, QARS1, TUBA1C, SACS, HDGFL2, EMC1,
SENP2, TMEM138, YIPF2, SRSF8, KIF21B, ILRUN, GABPB2, GPATCH2, PLEKHF2, TGFBR2, FBRSL1, VPS8, SPEN, PI4KB, SLC38A1, ELAVL1, LINC03040, ARMC6, PDCD2L, ARID1B, EMC7, SRSF2, NDUFS2, ARL4C, VCL,
RPS9, MBNL1, SLC25A37, H4C5, ACTB, TASOR, MAML1, H3C10, RAB3B, MBD1, MYL5, PKM, RPL41, NR2F2, SH2B2, ATXN1L, GRB2, GPS1, KIDINS220, ODF2, VARS1, SEC61A1, SMURF1, PSEN1, NT5DC2,
RNF122, ZCCHC17, MAK16, EIF2B4, LUZP1, NOL7, FLNA, LAMC2, TONSL, MAP1S, SRF, CAPN1, ZKSCAN1, CCT3, DUSP4, DEPDC1B, MEN1, CHRNB4, NFE2L1, FOXD1, TUBGCP2, LINGO1, NET1, TRIB1, RBM25,
OAZ1, MED13L, TALDO1, NACA, LACTB, TPM4, RSRC2, DNAJC5, MFHAS1, TEAD3, FAM222B, RALBP1, RAD21, PSMB2, VRK1, PYGL, GTF2E1, SRRM1, FASN, MIMS1, IRX4, C8orf33, MKI67, RPL28, SKOR2,
UBN1, SLC7A1, ESS2, H4C2, SP6, BRD4, TRAF4, CAMTA2, ZFX, IWS1, SIPA1L2, DAB2IP, SPTAN1, ZCCHC3, ENSG00000284292, RPL3, ACAA2, ETV4, LEO1, POTEE, TNIP1, MRPS18A, RACK1, DCP1A, BTG2,
ENTPD6, RRM2, TSR1, BCL9L, HOXA3, EPHA2, IKBKB, ITGA6, BRF1, CERS2, CTSC, PSMD2, JUN, BABAM1, USP46, GBF1, RPLP1, PHLPP1, TMEM164, PHRF1, PHB2, DHX15, PEX16, MRPS26, UBE2C,
KMT5C, SBNO2, SSU72, ZFP36L1, PRPF38A, OTULIN, FZD8, TMED7, FIP1L1, LCOR, NUAK1, DNMBP, ZNF629, PUM1, ABCF1, CSDE1, COX10, PEX19, NFIC, SURF6, MEX3C, CLTA, NCOR2, UGDH, PTGES2,
MID1, DNAJC9, PRKAA1, SLC12A7, TGIF1, FYCO1, SLC6A6, SEC61A2, ASAP2, LIMK1, JUND, CD4, WASF3, FOSL1, BTBD7, SKI, ZNF786, ENSG00000282988, DDX20, ACOX1, S100A10, NOTCH1, NF2, PARP9, SESN2,
AJM1, PRDM16, KLHL26, NPW, DAZAP2, ZNF687, HNRNPUL2, HNRNPLL, UBE2W, TJP1, AVL9, NCSTN, KRR1, ASCC3, ITGA3, NCOA6, UMPS, ASB6, MRPS23, MED12, CD151, PAPSS2, ZNF282

Targets supported by PAR-CLIP, qCLASH (2):
DDX41, YAP1

Targets supported by qCLASH (15):
- IARS2 (isoleucyl-tRNA synthetase 2, mitochondrial)
- SEPTIN10 (septin 10)
- SNTB1 (syntrophin beta 1)
- KIF15 (kinesin family member 15)
- SLC71A1 (solute carrier family 71 member 1)
- EIF3L (eukaryotic translation initiation factor 3 subunit L)
- PTPRM (protein tyrosine phosphatase receptor type M)
- CCNE1 (cyclin E1)
- AFG3L2 (AFG3 like matrix AAA peptidase subunit 2)
- RAB29 (RAB29, member RAS oncogene family)
- UNC13D (unc-13 homolog D)
- SF3B2 (splicing factor 3b subunit 2)
- STK39 (serine/threonine kinase 39)
- MT-CO1 (mitochondrially encoded cytochrome c oxidase I)
- HAUS1 (HAUS augmin like complex subunit 1)
